# STAT5B (signal transducer and activator of transcription 5B)

Organism: Homo sapiens
Source: ChEA3 tissue library, urinary
Content: genes co-expressed with the factor in samples of this tissue

Co-expressed genes (300):
CRY2, GPRASP1, CBX7, TNS2, CALCOCO1, SELENOP, HLA-E, PARM1, TNS1, SERPING1, IGFBP4, TNFSF12, ACSS3, RHOB, TMEM204, FCGRT, AQP1, MAOB, ANPEP, FBLN5, CAT, ITPKB, CREBL2, ZER1, FAM107A,
GBA2, NFASC, CTSF, SERINC1, EPHX2, PLPP3, TSPAN9, C1orf115, ENPP2, SARAF, ACSS1, OGDHL, RAMP3, ALAD, AOC3, CD74, SUSD6, ADAMTSL2, RAB11FIP3, DELE1, CRYL1, CGNL1, NAXD, RAPGEF1, TPP1,
SLC22A2, MAP6, PDK4, CYS1, CDH16, STOM, CISH, GNG7, CHRD, EFHD1, A2M, SHMT1, HPN, BKGD, GATM, KCNAB2, ACVR1B, CTDSP1, SERPINA5, RCAN2, FLOT1, GHDC, ECHDC3, MT-ND4L, ZNF76,
SOD3, FHIP1B, CHDH, PBLD, TMTC1, CPQ, DIP2C, CXCL14, THY1, ALDOB, PCK1, PLPP1, TTC38, TMEM37, SLC43A2, RGN, DENND1C, MOCS1, CTDSP2, KL, ALDH6A1, SLC13A3, PER1, SLC22A11, AOX1,
IMPA2, SLC3A1, PHF1, SLCO2B1, ALDH4A1, CYP27A1, SLC12A7, AQP7, ULK3, EPB41L3, SLC4A1, ABTB1, ITM2B, TMEM176A, SELENBP1, SLC7A8, BBOX1, INSR, ACSM2B, WDTC1, RP5-1187M17.10, CNDP2, DDC, ACAA2, OAF,
CLEC3B, HDAC6, ACOX2, PBXIP1, TMT1A, GSN, CPVL, IQGAP2, BBS1, SPOCK2, SLC16A9, BHMT, ADCY5, CTSB, NFE2L1, BCL2L2, TCN2, BHMT2, RUSF1, CLDN10, ACADSB, NHERF2, ABAT, RASSF4, TNFSF13,
THNSL2, ACE2, SLC6A19, RP11-62H7.2, FGL2, SLC28A1, PTH1R, GPD1, SERPINF2, CLDN2, DMGDH, LIMS2, NPR3, RP11-216L13.16, XPNPEP2, RBP5, PPP1R16B, F13A1, SLC22A6, SLC7A7, RETREG2, SLC25A42, AUH, TMEM176B, NHERF4,
GLYAT, BDH2, CDHR5, FBXO21, SLC22A8, LRRC75B, RBPMS, RERG, OGDH, ACY1, ACCS, SLC6A13, PLVAP, PALM, SLC23A1, NINL, APOE, DAB2, ALPL, CUBN, NAT8, MTFR1L, TMEM94, SLC39A5, TMEM86A,
ASB13, NUCB1, TAMALIN, FBP1, PCCA, DMTN, FUT6, SIK2, RASD1, HLA-DPA1, PEPD, HAAO, HYAL1, KLF9, PAH, EIF4EBP2, CLTRN, SLC5A12, PRUNE2, ACAD8, EDNRB, ARHGEF17, PDGFRB, ADGRG5, EMX1,
SLC17A1, DCAF11, DPEP1, PEBP1, HPD, GLYATL1, DLL1, AGMAT, LMBRD1, KCNJ16, ZBTB4, CLCNKB, ACACB, MAPK4, SLC13A1, ST6GAL1, UBXN6, TRBV29-1, ECH1, VPS39, C1QTNF5, PIPOX, CPT1A, ACAD11, ACO2,
PTGDS, HIBADH, SUSD2, MAN1A1, CASKIN2, ABCC6, WDR72, USP2, PLA2G6, SLC36A2, AGXT2, TRPV4, RXRB, CCL15-CCL14, CSDC2, SLC47A2, GBA3, SLC12A3, HAO2, FN3K, CDHR2, SARDH, PDK2, AOC1, GULOP,
LAMB2, TRBV20-1, SLC13A2, CYB5A, GPX3, AC009014.3, AC255361.1, MTMR10, AMN, ACAT1, MOAP1, GJB1, C11orf96, GALM, PHYH, VASN, GPRC5B, MPP1, TBC1D1, BCAM, DEPTOR, CD8B2, AIF1L, AKR7A3, RIDA
